# response to silicon dioxide

Organism: Homo sapiens
Source: Gene Ontology annotations
Aspect: biological process
Evidence codes: IEA electronic annotation

Any process that results in a change in state or activity of a cell or an organism (in terms of movement, secretion, enzyme production, gene expression, etc.) as a result of a silicon dioxide stimulus.

Genes annotated directly: involved in, IEA (4):
CSF2, IFT88, SCGB1A1, SOD2

Identifier: GO:0034021
Synonyms: response to silica; response to silox
Parent terms: is a response to oxygen-containing compound
